# determination of left/right symmetry

Organism: Macaca mulatta
Source: Gene Ontology annotations
Aspect: biological process
Evidence codes: IBA biological aspect of ancestor; IEA electronic annotation

The establishment of an organism's body plan or part of an organism with respect to the left and right halves. The pattern can either be symmetric, such that the halves are mirror images, or asymmetric where the pattern deviates from this symmetry.

Genes annotated directly (3):
- DAW1 (dynein assembly factor with WD repeats 1): involved in, IEA; IBA
- NPHP3 (nephrocystin 3): involved in, IBA; IEA
- DNAAF4 (dynein axonemal assembly factor 4): involved in, IBA; IEA

Genes annotated directly: involved in, IBA (5):
- CFC1 (cryptic, EGF-CFC family member 1)
- DNAAF1 (dynein axonemal assembly factor 1)
- DNAAF19 (dynein axonemal assembly factor 19)
- NEK8 (NIMA related kinase 8)
- CRIPTO (cripto, EGF-CFC family member)

Genes annotated directly: involved in, IEA (9):
CNOT3, DNAI1, ODAD2, FOXJ1, ZIC3, PIERCE2, MMP21, PKD2, CITED2

Further genes annotated to more specific terms (30):
APLNR, CFAP52, CFAP45, TBX20, SMAD2, DLL1, ODAD4, FOXH1, GATA4, ENG, PIERCE1, DVL2, NOTCH1, TGFBR2, SHH, DVL1, DNAAF11, CCDC39, ASB2, ENKUR, VANGL2, CER1, NOTCH2, RFX3, NODAL,
MEGF8, MESP1, IHH, SMO, FOLR1

Identifier: GO:0007368
Synonyms: determination of left/right asymmetry
Parent terms: is a determination of bilateral symmetry; part of left/right pattern formation
Child terms with annotated genes: determination of left/right asymmetry in lateral mesoderm (5); determination of pancreatic left/right asymmetry (4); determination of left/right asymmetry in nervous system (1); epithelial cilium movement involved in determination of left/right asymmetry (4); determination of heart left/right asymmetry (26); establishment of left/right asymmetry (4); determination of digestive tract left/right asymmetry (5); determination of liver left/right asymmetry (5)
